# ERK/MAPK targets

Organism: Homo sapiens
Source: miEAA, miRPathDB Reactome mature

microRNAs (17):
- hsa-miR-1178-3p
- hsa-miR-125a-5p
- hsa-miR-125b-5p
- hsa-miR-185-5p
- hsa-miR-2114-5p
- hsa-miR-3157-3p
- hsa-miR-371b-3p
- hsa-miR-3977
- hsa-miR-499a-3p
- hsa-miR-550a-3p
- hsa-miR-5696
- hsa-miR-584-5p
- hsa-miR-668-3p
- hsa-miR-6750-5p
- hsa-miR-6822-5p
- hsa-miR-7973
- hsa-miR-9-3p
